# varicose veins

Organism: Homo sapiens
Source: Harmonizome dataset DISEASES Text-mining Gene-Disease Association Evidence Scores
Set type: disease
Association: gene-disease associations from automated text-mining of biomedical literature
Measurement: association by text-mining

A vein disease that is characterized by swollen, twisted veins visible just under the surface of the skin. (Human Disease Ontology, DOID_799)

Genes (240):
EVL, F2, SST, ALB, RAB3D, PARVA, GNRH1, F5, GOT1, SERPINC1, ACR, HSPA2, GOT2, FOXC2, CCIN, ALPG, ALPP, ALPL, MMP2, GLTP, AFP, SHBG, PROS1, PLG, CDC26,
MMP9, F8, FBL, ATP12A, ATP4A, SEMG2, SOD2, FBLL1, CIRBP, JMJD6, OR4F29, PRL, TIMP1, DRG2, HSFY1, HSFY2, ANAPC4, MMP1, PRM2, HYLS1, DNTT, COL3A1, VCL, HIF1A, BAX,
CYTIP, GPX5, GPX4, P2RX1, MMP3, GPX1, MTA1, ATP5F1D, BCHE, F7, ARL2BP, LDHC, VARS1, ITGA2, ATP2C1, VILL, G6PC3, CDK5RAP3, RGS3, TRPC4AP, MLN, CAND2, AGGF1, NOS3, ACP3,
MT1M, ACP4, F3, SEPTIN2, LOXL1, PPT1, CDC16, SCG5, SEMG1, FAT3, NDUFB9, REN, CASP9, ARAP2, FN1, NAA10, IGLL5, PLAT, TNP1, VWF, TIMP2, MYOCD, TUBE1, SLC4A4, RLN2,
CAT, GSTM1, TAC3, RND1, CATSPER1, APOLD1, CASP3, MTHFR, EDN1, MAN2C1, SELE, AMH, PCM1, NR1D1, FBXO44, POU2F1, NDUFS4, PGRMC1, SYNM, BORA, HSF2, SLC2A10, PTGES3, POMP, OR10K1,
KRTAP1-3, KRTAP1-1, RXFP1, UNK, STAR, PER1, SLC25A16, CD79A, GANC, WRNIP1, SUCLG1, CD68, TF, NOS2, GLG1, SERPINF2, RASA1, MMP13, SERPINE1, MMP7, PSMA6, RXFP2, F13B, HBA1, FBN1,
TCEA1, TPM4, SLC25A19, BIN2, GSTT4, GSTT1, PHLDA1, VANGL2, CYP4A11, ADO, HBA2, VANGL1, AMHR2, GPR148, AQP9, CCDC27, PCNA, CMA1, CCM2, MT-ATP8, FSHB, P2RY6, SERPIND1, PTS, TWIST2,
PTGES2, INS, TIMP3, KNG1, IL6, XPR1, PRM1, AR, LTBP3, GCG, COL14A1, VCAM1, ADH7, ALYREF, PATE1, ICAM1, BLVRA, ZNF85, POMC, TP53, DAZ1, DAXX, RNH1, CYP4F2, LTBP2,
YES1, ALDH3A1, IRX2-DT, ADH1A, ADH4, LHB, DAZ2, ACP1, CLNK, GSTA3, GSTA2, GSTA4, GSTA1, HSP90AA1, HSPA1B, PROK2, GNAQ, ANXA5, GP2, PGC, ADH1B, INSL3, ARRB2, BMPR2, SEM1,
PEPD, GNA11, LEPR, TGFB3, ALDH2, LDHA, FHIT, FLNA, TGFB2, VEGFA, MPO, CD34, CASP8, FASLG, MLXIPL
